BRCA2-BRAF35 complex
Mus musculus, Gene Ontology annotations

A heterodimeric complex of BRCA2 and BRAF35 (BRCA2-associated factor 35). The BRCA2-BRAF35 complex is often associated with condensed chromatin during mitosis.

Identifier: GO:0002111
Parent terms: is a nuclear protein-containing complex
Aspect: cellular component
Evidence codes: ISO sequence orthology

Genes annotated directly (1):
- Hmg20b (high mobility group 20B): part of, ISO PMID:11207365
